receptor ligand activity
Homo sapiens, miEAA, miRPathDB GO Molecular function mature

microRNAs (4):
hsa-miR-223-3p hsa-miR-29b-3p hsa-miR-335-5p hsa-miR-4798-5p
